Organism: Homo sapiens
Source: Rat Genome Database disease ontology annotations
Evidence codes: IAGP association of genotype and phenotype

Genes annotated directly (2):
- NPSR1 (neuropeptide S receptor 1): susceptibility, IAGP PMID:30927345
- RORA (RAR related orphan receptor A): susceptibility, IAGP PMID:30927345

Disease: nocturnal asthma
A chronic asthma that is characterized by significant decline in pulmonary function and increase of airway inflammation at night. During sleep, recumbent posture causes a reduction in the lung volumes, respiratory muscle tone, and lung compliance. The overnight physiological abnormalities include: increased airway inflammation and decreased steroid responsiveness, increased pulmonary capillary blood volume, functional differences in blood/air volume ratios and mechanical coupling of the parenchyma to the airways.
Identifier: DOID:0080826
Parent terms: is a chronic asthma
